Cancer (part 2 of 2)
Homo sapiens, Harmonizome dataset DISEASES Experimental Gene-Disease Association Evidence Scores 2025

A malignant neoplasm in which new abnormal tissue grow by excessive cellular division and proliferation more rapidly than normal and continues to grow after the stimuli that initiated the new growth cease. (Experimental Factor Ontology, EFO_0000311)

Set type: disease
Association: gene-disease associations by integrating evidence from experimental studies
Measurement: genetic association by data aggregation from genome-wide association and other genetic association studies

Genes, continued:
INTS13, SOX10, POLR2F, SFTA2, SLC22A31, DMRTA2, VARS2, CDH15, MUC21, BAZ1A, MUCL3, POLI, MBD2, STARD6, ZNF391, ZNF184, BANK1, PIKFYVE, CRYGA, CRYGB, CRYGC, CRYGD, C2orf80, IDH1, FEZ1,
GNAI1, SRP14, BMF, EIF2AK4, CLU, SCARA3, TBX3, MCL1, ADAMTSL4, SCN1B, HPN, CEP250, C20orf173, C18orf54, FXYD7, FXYD5, FXYD3, FXYD1, LGI4, FAM187B, SLC25A13, GDF5, GRAMD1A, AOPEP, RSL1D1,
EN1, GSPT1, SNX29, TNFRSF17, KRT3, GSDMA, GSDMB, PSMD3, ORMDL3, IKZF3, ZPBP2, LRRC3C, ARRDC3, KRTAP2-3, KRTAP2-2, KRTAP2-1, SLC18A3, KRTAP1-1, KRTAP1-3, KRTAP1-4, KRTAP1-5, SHANK2, KRT39, KRTAP3-2, KRTAP3-3,
KRTAP3-1, ERCC6, MYOD1, KRT12, KCNC1, CHAT, KRT40, AKT3, KRT23, KRT20, SERGEF, C10orf53, OTOG, TBC1D22B, TMEM217, TNFSF10, GHSR, PIM1, WDR43, SNX13, TRMT61B, SPDYA, TOGARAM2, FBL, UPK1B,
LEUTX, KIF16B, RPA1, SMYD4, B4GALT4, PRPF8, TLCD2, IGSF11, SERPINF1, SERPINF2, PSMC4, DYRK1B, WDR81, RILP, TEX55, MSRA, AQP9, SYCN, ALDH1A2, NCCRP1, GMFG, CTTNBP2, LRFN1, PAK4, POLR2M,
IFNL1, IFNL2, IFNL3, ACACB, UNG, FOXN4, DEFB118, DEFB119, DEFB123, REM1, DEFB124, DEFB121, LCORL, MAML2, MTMR2, SLC38A6, TARS2, ECM1, CDC50B, RPRD2, ATP13A5, ATP13A4, PRKCH, PLAAT1, BTBD16,
TACC2, NSMCE4A, MORN5, TTLL11, LHX6, MRRF, NDUFA8, RBM18, SOX8, LMF1, BARX1, PTPDC1, CHMP4A, ADCY4, CLUL1, EFCAB11, TYMS, NEDD8, TDP1, DCAF7, RABGGTA, REC8, ACE, TM9SF1, IPO4,
FITM1, KCNH6, TGM1, KCNK13, DCAF11, LTB4R, MAGEC1, MAGEC3, MAGEC2, DHRS1, EMC9, RNF31, GMPR2, NOP9, YES1, TSSK4, CETN1, TANC2, MDP1, TINF2, IRF9, ENOSF1, CIDEB, CYB561, PSME2,
PSME1, LTB4R2, AK5, HLCS, SIM2, CLDN14, TRMT112, PPP1R14B, KCNK4, CCDC88B, PRDX5, RPS6KA4, ESRRA, BAD, PLCB3, GPR137, FKBP2, CATSPERZ, TFDP2, GK5, RARB, RFX1, ACSM1, ACSM3, ZNF823,
DCAF15, CD226, PODNL1, DCUN1D3, NANOS3, ZNF491, THUMPD1, ZSWIM4, ERI2, SOCS6, GPSM1, ZNF440, ZNF441, RTTN, CC2D1A, REXO5, QTMAN, ZEB2, HFE, SH3RF1, H2BC7, NEK1, H1-6, H1-4, H1-2,
H2BC5, H2AC6, H2AC8, H2BC3, H2AC4, H2AC7, H3C4, H4C3, H4C4, H4C5, H3C6, H2BC8, H2BC4, B4GAT1-DT, ANKRD33, NR4A1, ACVRL1, ACVR1B, SLC1A5, CTNNB1, KHDRBS2, XPO7, GFRA2, DOK2, JAK1,
CUX1, RAVER2, MYL10, CACHD1, HBS1L, LIN28B, UBAC2, ZFPM1, ZC3H18, GPR183, ZNF469, CBR1, CBR3, SETD4, DOP1B, SEC61G, LTA4H, AMDHD1, CCDC38, SNRPF, HAL, MAGI2, OTUD7B, SV2A, BOLA1,
FAM181B, MTMR11, SF3B4, PDS5B, H2AC21, H2BC21, H2AC20, H4C15, GAS2L1, RHBDD3, ARHGEF37, EWSR1, OLFML3, CSNK1A1, ERC1, KREMEN1, OR2B2, OR2B6, RASL10A, CNTN5, EMID1, H2BC17, LINC02983, ABCC1, MYRFL,
MYH11, CNOT2, KCNN3, APOBEC3D, EXOSC10, EFCAB8, CIROZ, TARDBP, MAPRE1, SRM, DNMT3B, MASP2, COMMD7, C20orf203, ANTXR1, BLK, GATA4, PSMB7, LHX2, TOM1L2, YEATS2, NEK6, PARL, GID4, MYO16,
KLHL24, SREBF1, ATPAF2, TRPS1, MAP6D1, DRC3, GRM4, BHLHE41, TRIM9, ABHD12B, PYGL, SP3, SAMD7, PRSS16, RPS6KL1, TXN, C9orf152, RPL13A, YLPM1, FOXA1, TXNDC8, EIF2B2, CPNE4, FLT3LG, PGF,
DLST, PROX2, ZBED6, LAX1, ZC3H11A, SNRPE, ATP2B4, TBXA2R, MFSD12, SMIM24, CACTIN, DOHH, HMG20B, RPS6KC1, PIP5K1C, GIPC3, FZR1, NFIC, RASA1, CCNH, POLR3B, RFX4, TCP11L2, HNRNPAB, PHYKPL,
GMCL2, WNT2, ASZ1, TSPAN16, EPOR, TMEM205, SWSAP1, RFX3, ZSCAN9, CCDC159, ASIP, RGL3, DOCK6, HORMAD2, RAB3D, ANGPTL8, PLPPR2, SPPL3, C12orf43, BTN3A1, OASL, HNF1A, CEP120, GLRX5, SYNE3,
ZFP36L2, TESC, EGR2, RNFT2, CD3D, CD3G, HRK, WAC, FBXW8, ADO, GPR160, RBBP8, PPP1CB, SEC62, HPGDS, SMARCAD1, XXYLT1, SNX11, FGF19, EDEM2, KIZ, ADAR, ADCY9, NCOA1, ITSN2,
KLF7, KALRN, CYP8B1, ACKR2, ADAM20, MED6, HIGD1A, MAP3K9, TTC9, ZNF662, KRABD1, ATP6V1G2, SAMM50, SULT4A1, PNPLA3, PNPLA5, PARVB, COLEC10, MAL2, CHD7, RAB2A, TGFBR2, BUB1B, GADL1, OR14J1,
OR2H1, OR5V1, OR12D2, OR12D3, MAS1L, OR11A1, OR10C1, DIP2A, PYGO1, EPHA10, CDCA8, PRTG, RSPO1, DNALI1, GNL2, SNIP1, NEDD4, H2AC14, H2AC13, H2BC14, H2BC13, H3C10, PSMB9, PSMB8, TAP1,
TAP2, MRGPRG, MRPS6, HLA-DOB, SERPINA6, SERPINA9, MRGPRE, SLC5A3, PPP4R4, KCNE2, H2BC10, ZNF236, OSBPL5, SERPINA10, SERPINA11, SERPINA1, CARS1, H1-3, H2BC9, H4C7, H3C7, H3C8, H4C6, H4C8, TLL1,
RNF146, ECHDC1, RSPO3, BAIAP2L1, DLX1, DLX2, METAP1D, PID1, DNER, COL17A1, UBE3A, P2RX2, LRCOL1, POLE, PCBD2, PITX1, TXNDC11, SDK1, ZC3H7A, CATSPER3, GPA33, POU2F1, CHCHD5, NT5DC4, CKAP2L,
POLR1B, SLC20A1, PON1, PPP1R9A, TBX5, GRB10, ANP32B, WNT3, LRRC37A2, FBXO46, MYPOP, IRF2BP1, SYMPK, DMWD, ARL17A, FOXA3, NANOS2, RSPH6A, SIX5, DMPK, NSF, RIN3, LGMN, NFYA, APOBEC2,
OARD1, SLC24A4, LRIG1, SLC25A26, SCAPER, TSPO2, ELP2, PWP1, RPRD1A, SLC39A6, NCMAP, MOCOS, RCAN3, VMP1, SLC17A4, SLC17A1, HDGFL1, SCGN, CARMIL1, H2BC1, H2AC1, HIBADH, ALG1, NCOA5, SPRED2,
EGR3, RPL37A, MMP9, BIN3, TTC34, MMEL1, ACTR2, C16orf89, HES5, SMARCAL1, NAGPA, TNFRSF14, CD40, SLC12A5, PANK4, PRXL2B, CYS1, GABPB2, TAT, TDRD15, APOB, MARVELD3, ZNF19, PHLPP2, AP1G1,
GCNT2, TFAP2A, TRHR, UPK2, PPP1R13B, XRCC3, LHPP, SERPINB9, SERPINB6, RIPK1, RAPGEF3, KLC1, ZFYVE21, RNASEH2B, CXCR5, HDAC7, ZNF676, FAM53B, DDX6, TFCP2L1, CLASP1, CMSS1, NQO2, TMEM74, TDRD7,
TTC39C, FILIP1L, ZNF208, BCL9L, SUB1, ZNF257, CABYR, SLC48A1, TMEM106C, TSTD2, TMOD1, CHST9, OR1S1, OR1S2, OR9I1, OR9Q2, OR9Q1, OR10Q1, FLT3, GPR65, GALC, CAPZA1, WNT2B, EIF3M, WT1,
ST7L, POLR3K, HSD17B12, MGAT5, RHBDF1, CLEC16A, MPG, HBM, HBZ, SNRNP25, NPRL3, HBA2, PACSIN1, FHOD1, KCTD19, AOAH, EEPD1, TPPP3, TMEM208, LRRC36, SAR1B, IKZF2, ZDHHC1, ELMO3, PLEKHG4,
E2F4, ANLN, SLC9A5, POLR3C, RNF115, HMOX1, ANKRD35, PIAS3, NUDT17, PDZK1, MCM5, CD160, HMGXB4, TOM1, IGF1R, NAALADL2, OSR1, NT5C1B, CRKL, P2RX6, LZTR1, SLC7A4, LRRC74B, SNAP29, AIFM3,
THAP7, PSMD6, NPM2, ENTPD3, ZNF620, ZNF621, DMTN, FGF17, REEP4, ZNF619, BMP1, NUDT18, LGI3, SFTPC, RPL14, HR, PUS10, ZFHX3, PHF20, NFS1, RBM39, ROMO1, RBM12, CPNE1, SPAG4,
SCUBE2, NRIP3, DENND5A, TMEM9B, RGS5, SYAP1, PWWP2A, NUF2, ADRA1B, TTC1, FABP6, REPS2, TXLNG, RBBP7, NR2E3, THSD4, SLC9C1, BTLA, CD200, FKBP10, KLHL10, JUP, PARP1, EIF1, ALK,
P3H4, CLIP4, GAST, NT5C3B, HAP1, INF2, OR5B17, OR10W1, ZBTB42, AKT1, SIVA1, CEP170B, ADSS1, AMPD2, GNAT2, GSTM1, GSTM2, GSTM3, GSTM4, GSTM5, EPS8L3, GNAI3, ORC2, MBIP, LAIR1,
TSEN34, LILRB5, LILRB3, LILRB2, LILRA6, LILRA4, LILRA5, RPS9, TCAP, MIEN1, BOD1, PNMT, PGAP3, ERBB2, GRB7, JARID2, DTNBP1, GLDC, UHRF2, NINL, GINS1, CDC42EP3, NCOA2, IL20RB, NLRC5,
NUP93, CETP, NCK1, PRDM14, HERPUD1, ANKRD16, SLC35G2, SLC12A3, FBH1, FSHR, PFKM, ZNF827, COL2A1, SENP1, RAB11FIP4, MSRB3, MYO15A, BECN2, SLC52A3, LLGL1, EIF3H, FAM110A, DRG2, FLII, EXO1,
ANGPT4, SCRT2, ALKBH5, WDR64, CATSPERT, HDAC10, MAPK11, MAPK12, PPP6R2, DENND6B, PLXNB2, SOX4, TRABD, TUBGCP6, SELENOO, IRS2, TEX28, EMD, DNASE1L1, THNSL2, FLNA, OPN1MW2, TKTL1, RPL10, OPN1MW3,
NCK2, FOXD3, UXS1, ECRG4, TBC1D9, PRSS37, OR9A4, CLEC5A, TAS2R5, TAS2R38, MGAM, LINGO2, LRIG2, MAGI3, EFHD1, EIF4E2, GIGYF2, CTSB, NEIL2, FDFT1, CDCA7, EMB, HCN1, RAPGEF1, POMT1,
PTRH2, NPFFR2, NUP214, IL17F, IL17A, AIF1L, LAMC3, ADAMTS3, UCK1, CLTC, MCM3, GC, PRRT1B, BCL2L1, UPF3A, TPX2, CHAMP1, COX4I2, CDC16, MRPS30, CFAP97D2, EVI2A, EVI2B, PXMP2, CHFR,
ANKLE2, OMG, RPS6KA2, NF1, PGAM5, GOLGA3, SSR1, RREB1, EOMES, TLE4, SLC28A1, PDE8A, LAMA3, RIBC2, SMC1B, BTN2A1, BTN1A1, BTN3A3, HMGB4, RPH3A, ZSCAN20, CSMD2, OAS1, OAS3, OAS2,
HUS1B, NWD1, SMIM7, SIN3B, TMEM38A, NRIP1, ABCG1, UBASH3A, TFF1, TFF2, TFF3, TMPRSS3, GCNT3, GTF2A2, BNIP2, STK39, ANKS1A, MECOM, TAF11, PFKFB3, IL2RA, RBM17, IL15RA, ZNF629, SRCAP,
FBRS, PHKG2, RNF40, PRR14, ZNF689, TMEM265, DAG1, DLC1, ADAP2, MOB2, TEFM, C6orf136, CDYL, ATAD5, MRPS18B, NRM, DHX16, RPP40, TUBB, ATAT1, FLOT1, KRTAP5-1, RNF135, ABCF1, PPP1R10,
PPP1R18, GNL1, ADAMTS9, LYRM4, CRLF3, BRSK2, PRR3, DUSP8, MDC1, OR52N4, OR52N5, OR52N2, OR52N1, TRIM5, TRIM22, OR56B1, OR52E8, OR52E6, OR52E5, OR52E4, AUTS2, TOMM7, GALNT17, IER3, GAL3ST2,
PDCD1, ATG4B, D2HGDH, NEU4, DCUN1D1, ATP11B, ING5, DTYMK, ZNF512, GPN1, SLC4A1AP, SUPT7L, ZNF322, CCDC121, RTN4RL1, DCBLD2, ST3GAL6, IFI35, RPS6KB1, RNFT1, AARSD1, RND2, NCAPG, PTGES3L-AARSD1, TUBD1,
DCAF16, BRCA1, FAM184B, PTGES3L, RUNDC1, VAT1, RPL27, MMAB, KCTD10, UBE3B, MVK, PCSK6, LRRK1, CHSY1, GPR18, TBC1D5, SNRPA1, SATB1, SELENOS, BCL6, IGFBP3, IGFBP1, VPS4B, UBE2E2, SIGLEC15,
EPG5, SNED1, SLC14A1, PSTPIP2, KLHL7, GPNMB, IGF2BP3, MALSU1, NUP42, SMR3A, FDCSP, ODAM, MAST4, PRR27, CABS1, CSN3, TNFRSF19, MIPEP, SLC12A7, SLC17A3, ABT1, SNTA1, PPP2R1B, ALG9, CBFA2T2,
MPO, SIK2, CDK5RAP1, INSYN2B, SSR2, UBQLN4, RAB25, TACC1, MEX3A, LAMTOR2, PLEKHA2, PLEKHH2, CHRM2, FBLIM1, UQCRHL, ZNF479, TCF21, OXER1, MTA3, HAAO, SMIM21, TSHZ1, ROCK2, CACNA2D1, TSKS,
TCF4, HMGN4, HGF, SEMA6D, ZSCAN5A, ZNF583, ZNF582, E2F6, GREB1, LEKR1, ZSCAN5C, SPICP3, QSER1, IRX3, TCP11L1, PRRG4, DEPDC7, WSB1, ETNK2, REN, SOX13, C4B, C4A, CYP21A2, MYCN,
FOXO4, IL2RG, CXorf65, PTPRZ1, AASS, RPP21, TRIM39, ZFP36L1, SMKR1, STRIP2, NRF1, ANP32A, IGFBP2, IGFBP5, CORO2B, SPESP1, RNASEH2C, KAT5, HLA-F, SLC17A8, SSR3, NR1H4, SCYL2, KCNAB1, WNT9B,
TYMP, FAM91A1, NCAPH2, CHKB, LMF2, ADM2, MAPK8IP2, SBF1, SYCE3, ARSA, CPT1B, KLHL38, ANXA13, MIOX, KLHDC7B, KCTD14, RSF1, AAMDC, INTS4, NDUFC2-KCTD14, ZNF143, SWAP70, WEE1, MEIS1, GPC5,
GTF2H4, DDR1, ZNF462, LYPD5, KCNN4, IRGC, SMG9, ZNF404, COBL, ZNF283, CCDC171, NSD1, ZNF346, FGFR4, RBM23, OXA1L, SLC7A7, MMP14, REM2, MRPL52, PRMT5, LRP10, OGFRL1, IL25, BCL2L2,
NMRAL1, CMTM5, PPP1R3E, UCHL3, PABPN1, EFS, DNAJA3, LMO7, NBEA, BCL2L2-PABPN1, SLC22A17, VASN, MYH6, MYH7, NFIB, DAZL, RFTN1, ACTR3B, PPP2R2A, ITGA2B, FAM135A, TMEM204, RPL5, FZD2, MAPK8IP3,
GRN, EVI5, SLC39A8, SLC35G5, SMAP1, SDHAF4, IFT140, MTMR9, GPATCH8, FAM171A2, XKR6, JPT2, CRAMP1, RRH, PRLHR, LRIT3, EGF, ZNF92, IP6K3, CRISPLD2, KIAA0513, LEMD2, ZDHHC7, UQCC2, MLN,
ETS1, FLI1, MTF2, FAM120A, FAM120AOS, WNK2, MARCHF11, SEC61A1, CNRIP1, FANCL, PNO1, TRIM59, KPNA4, FCN3, SYTL1, TMEM222, ANKH, CD164L2, VRK2, WASF2, WDTC1, PPP3R1, SOX9, GPR3, MAP3K6,
KBTBD12, MGLL, RCAN1, SEMA3C, TRIM27, ZNF311, COX18, ANKRD17, OR2W1, PPIA, DRD2, PURB, MYO1G, TMPRSS5, H2AZ2, ITPK1, CHGA, GRM8, NOL7, RANBP9, MCUR1, GTPBP2, SOX14, MAD2L1BP, CWC22,
ESRP1, PUM1, SDC3, DPY19L4, CCDC54, BBX, ITPKC, XTBD1, SAMD4B, ZNF254, PCMT1, HSPB7, NUP43, CLCNKA, CLCNKB, GINM1, LATS1, KATNA1, CLDN23, FAM131C, SRARP, KLRB1, CLEC2D, KCNU1, C1orf185,
LSM5, AVL9, PDE1C, CDKN2C, CCDC71L, DDX10, FOXF2, OCM2, FOXQ1, KIF11, EXOC6, HHEX, KRT82, TRAM1, LACTB2, RIN1, KLC2, SLC29A2, CBX8, CBX4, CBX2, CD248, B4GAT1, NPAS4, YIF1A,
PACS1, TMEM151A, RAB1B, ENPP7, TMEM229A, BRMS1, CNIH2, SEMA3D, GCLC, PAGE4, PAGE1, CADPS2, FEZF1, TM9SF2, AHCY, TMEM221, THEMIS, PTPRK, ENTPD6, PYGB, POM121L2, ADGRL2, FAM20C, GALNT14, CAPN13,
DVL3, ABCC5, EIF2B5, HTR3D, HTR3E, HTR3C, NSUN3, C19orf12, CEP350, CCNE1, TOR1AIP2, TOR1AIP1, FBXO34, TBPL2, ATG14, PDGFD, TMCC2, SOWAHB, DSTYK, NUAK2, RBBP5, SEPTIN11, WDR91, ESYT2, NCAPG2,
AGBL3, TMEM140, STRA8, CYREN, SLC17A2, TRIM38, H1-1, H3C1, H4C1, H4C2, OR8J1, OR8U1, OR8K1, OR8K3, OR5M8, OR5M9, OR5M3, OR4F21, ZNF596, MYADM, APELA, GPAM, NLRP12, SLC30A1, TRIM60,
TRIM61, PRKCG, TMEM192, RD3, MEAF6, CDH2, KCNH7, ARHGEF12, OAF, POU2F3, TLCD5, WNK3, TSR2, FGD1, CRY1, SKA1, VWC2, CFAP53, CXXC1, MBD1, PLCL2, MAP3K20, IRF2, SEC11C, GRP,
CPLX4, RAX, DAPK1, AQP7, AQP3, NFX1, NOL6, TSPYL5, PMAIP1, PKIB, ODF1, MYL3, FABP7, SMPDL3A, KLF10, CCDC12, PTH1R, LMO4, SAMD5, SASH1, STMN4, EPHB1, RGS1, RGS13, RGS21,
ZBTB7A, RIF1, DAPK3, PIAS4, MAP2K2, NEB, TNFAIP6, EEF2, CREB3L3, GAP43, ZNF429, DCAF12, ZNF100, ACTRT2, RAET1L, ULBP2, ULBP3, ULBP1, QPCT, PRKD3, TSEN15, PRR20G, SH3PXD2B, HMGA2, BARX2,
H2BC12, H4C9, H2BC11, H2AC11, H2AC12, SERPINA3, SERPINA4, SERPINA5, CELF2, GDPD3, MAPK3, SLX1A, CORO1A, SULT1A3, BOLA2B, PPP4C, TBX6, YPEL3, ALDOA, NPIPB13, KCNA2, KCNA3, PTPRD, DMAC1, ALCAM,
FLVCR2, TTLL5, GLI2, ERG28, KIFC1, PHF1, CUTA, SYNGAP1, DCAF12L2, PIK3R1, NCKAP5, ATP8B4, ANKRD60, ACVR2A, ZNF532, OLA1, EXT2, ALX4, RAPGEF5, CD28
